Organism: Macaca mulatta
Source: Gene Ontology annotations
Aspect: biological process
Evidence codes: IBA biological aspect of ancestor; IEA electronic annotation; ISS sequence or structural similarity

Genes annotated directly (1):
- IBSP (integrin binding sialoprotein): involved in, IBA; ISS

Genes annotated directly: involved in, IBA (62):
- LOC702844
- COL4A6 (collagen type IV alpha 6 chain)
- POSTN (periostin)
- A0A5F7ZST8
- COL4A5 (collagen type IV alpha 5 chain)
- MMP23 (matrix metallopeptidase 23)
- HPSE2 (heparanase 2 (inactive))
- SMOC1 (SPARC related modular calcium binding 1)
- MMP26 (matrix metallopeptidase 26)
- COL19A1 (collagen type XIX alpha 1 chain)
- MMP12 (matrix metallopeptidase 12)
- COL8A1 (collagen type VIII alpha 1 chain)
- NDNF (neuron derived neurotrophic factor)
- MMP9 (matrix metallopeptidase 9)
- COL14A1 (collagen type XIV alpha 1 chain)
- COL16A1 (collagen type XVI alpha 1 chain)
- MMP19 (matrix metallopeptidase 19)
- COL8A2 (collagen type VIII alpha 2 chain)
- RECK (reversion inducing cysteine rich protein with kazal motifs)
- MMP17 (matrix metallopeptidase 17)
- COL6A5 (collagen type VI alpha 5 chain)
- COLEC12 (collectin subfamily member 12)
- CCDC80 (coiled-coil domain containing 80)
- COL13A1 (collagen type XIII alpha 1 chain)
- COL10A1 (collagen type X alpha 1 chain)
- MMP1 (matrix metallopeptidase 1)
- COL18A1 (collagen type XVIII alpha 1 chain)
- VIT (vitrin)
- COL22A1 (collagen type XXII alpha 1 chain)
- MMP2 (matrix metallopeptidase 2)
- THSD4 (thrombospondin type 1 domain containing 4)
- MMP14 (matrix metallopeptidase 14)
- MMP7 (matrix metallopeptidase 7)
- MMP28 (matrix metallopeptidase 28)
- OTOL1 (otolin 1)
- COL4A3 (collagen type IV alpha 3 chain)
- MMP10 (matrix metallopeptidase 10)
- ELN (elastin)
- ECM2
- MMP8 (matrix metallopeptidase 8)
- MMP15 (matrix metallopeptidase 15)
- MMP20 (matrix metallopeptidase 20)
- COL9A1 (collagen type IX alpha 1 chain)
- MMP16 (matrix metallopeptidase 16)
- SPINT1 (serine peptidase inhibitor, Kunitz type 1)
- F6PXT8
- COL9A3 (collagen type IX alpha 3 chain)
- COL27A1 (collagen type XXVII alpha 1 chain)
- MMP27 (matrix metallopeptidase 27)
- TGFBI (transforming growth factor beta induced)
- MMP24 (matrix metallopeptidase 24)
- COL4A2 (collagen type IV alpha 2 chain)
- MMP13 (matrix metallopeptidase 13)
- MMP21 (matrix metallopeptidase 21)
- COL4A1 (collagen type IV alpha 1 chain)
- COL6A6 (collagen type VI alpha 6 chain)
- MMP25 (matrix metallopeptidase 25)
- COL24A1 (collagen type XXIV alpha 1 chain)
- LOC693357 (collagen alpha-4(VI) chain-like)
- SMOC2 (SPARC related modular calcium binding 2)
- MMP3 (matrix metallopeptidase 3)
- COL15A1 (collagen type XV alpha 1 chain)

Genes annotated directly: involved in, IEA (8):
TGM2, PXDN, FBLN1, ADAMTSL3, MATN3, PAPLN, ADAMTSL1, ADAMTSL5

Genes annotated directly: involved in, IEA; IBA (9):
ADAMTS1, ADAMTS10, ADAMTS13, ADAMTS14, ADAMTS16, ADAMTS18, ADAMTS3, ADAMTS7, DMP1

Genes annotated directly: involved in, IBA; IEA (14):
ADAMTS9 ADAMTS19 ADAMTS8 ADAMTS5 ADAMTS6 ADAMTS4 ADAMTS15 ADAMTSL2 ADAMTS20 ADAMTS12 MMP11 ADAMTS2 ADAMTS17 ADAMTSL4

Further genes annotated to more specific terms (87):
- BMP1 (bone morphogenetic protein 1)
- CFL1 (cofilin 1)
- CLASP1 (cytoplasmic linker associated protein 1)
- CLASP2 (cytoplasmic linker associated protein 2)
- CMA1 (chymase 1)
- COL11A1 (collagen type XI alpha 1 chain)
- COL11A2 (collagen type XI alpha 2 chain)
- COL1A1 (collagen type I alpha 1 chain)
- COL1A2 (collagen type I alpha 2 chain)
- COL28A1 (collagen type XXVIII alpha 1 chain)
- COL2A1 (collagen type II alpha 1 chain)
- COL3A1 (collagen type III alpha 1 chain)
- COL4A4 (collagen type IV alpha 4 chain)
- COL5A1 (collagen type V alpha 1 chain)
- COL5A2 (collagen type V alpha 2 chain)
- COL5A3 (collagen type V alpha 3 chain)
- COMP (cartilage oligomeric matrix protein)
- CRTAP (cartilage associated protein)
- CTSG (cathepsin G)
- CTSK (cathepsin K)
- CTSS (cathepsin S)
- CYP1B1 (cytochrome P450 family 1 subfamily B member 1)
- DAG1 (dystroglycan 1)
- DPT (dermatopontin)
- EFEMP2
- EMILIN1 (elastin microfibril interfacer 1)
- EXOC8 (exocyst complex component 8)
- FBLN5 (fibulin 5)
- FBN1 (fibrillin 1)
- FERMT1 (FERM domain containing kindlin 1)
- FLOT1 (flotillin 1)
- FLRT2 (fibronectin leucine rich transmembrane protein 2)
- FMOD (fibromodulin)
- GAS6 (growth arrest specific 6)
- GPM6B (glycoprotein M6B)
- GREM1 (gremlin 1, DAN family BMP antagonist)
- HAS1 (hyaluronan synthase 1)
- HAS2 (hyaluronan synthase 2)
- HAS3 (hyaluronan synthase 3)
- HMCN1 (hemicentin 1)
- HPN (hepsin)
- KIF9 (kinesin family member 9)
- KLK4 (kallikrein related peptidase 4)
- KLK5 (kallikrein related peptidase 5)
- LAMB1 (laminin subunit beta 1)
- LAMB2 (laminin subunit beta 2)
- LAMB3 (laminin subunit beta 3)
- LAMB4 (laminin subunit beta 4)
- LAMC1 (laminin subunit gamma 1)
- LOX (lysyl oxidase)
- LOXL1 (lysyl oxidase like 1)
- LOXL2 (lysyl oxidase like 2)
- LOXL3 (lysyl oxidase like 3)
- LOXL4 (lysyl oxidase like 4)
- MEGF9 (multiple EGF like domains 9)
- MFAP4 (microfibril associated protein 4)
- MYH11 (myosin heavy chain 11)
- MYO1E (myosin IE)
- NID1 (nidogen 1)
- NID2 (nidogen 2)
- NOXO1 (NADPH oxidase organizer 1)
- NPHS1 (NPHS1 adhesion molecule, nephrin)
- NTN4 (netrin 4)
- OPTC (opticin)
- P3H4 (prolyl 3-hydroxylase family member 4 (inactive))
- P4HA1 (prolyl 4-hydroxylase subunit alpha 1)
- PHLDB1 (pleckstrin homology like domain family B member 1)
- PHLDB2 (pleckstrin homology like domain family B member 2)
- PLOD1 (procollagen-lysine,2-oxoglutarate 5-dioxygenase 1)
- PLOD2 (procollagen-lysine,2-oxoglutarate 5-dioxygenase 2)
- PLOD3 (procollagen-lysine,2-oxoglutarate 5-dioxygenase 3)
- PRICKLE1 (prickle planar cell polarity protein 1)
- QSOX1 (quiescin sulfhydryl oxidase 1)
- QSOX2 (quiescin sulfhydryl oxidase 2)
- RAMP2 (receptor activity modifying protein 2)
- SCARA3 (scavenger receptor class A member 3)
- SERPINF2 (serpin family F member 2)
- SERPINH1 (serpin family H member 1)
- SH3PXD2B (SH3 and PX domains 2B)
- SULF1 (sulfatase 1)
- SULF2 (sulfatase 2)
- TGFB1 (transforming growth factor beta 1)
- TGFB2 (transforming growth factor beta 2)
- TLL1 (tolloid like 1)
- TLL2 (tolloid like 2)
- TNXB (tenascin XB)
- WT1 (WT1 transcription factor)

GO term: extracellular matrix organization
A process that is carried out at the cellular level which results in the assembly, arrangement of constituent parts, or disassembly of an extracellular matrix.
Identifier: GO:0030198
Synonyms: extracellular matrix organisation
Parent terms: is a extracellular structure organization; is a external encapsulating structure organization
Child terms with annotated genes: extracellular matrix disassembly (18); collagen fibril organization (39); glomerular basement membrane development (7); extracellular matrix constituent secretion (1); basement membrane organization (23); extracellular matrix assembly (27); biofilm matrix organization (1)
